Organism: Homo sapiens
Source: Harmonizome dataset GeneSigDB Published Gene Signatures
Set type: PubMedID
Association: gene-PubMedID associations by PubMedID of publication reporting gene signature
Measurement: association by data aggregation

Genes (18):
- AKR1B10 (aldo-keto reductase family 1 member B10)
- CLASRP (CLK4 associating serine/arginine rich protein)
- IFI27 (interferon alpha inducible protein 27)
- IFI6 (interferon alpha inducible protein 6)
- IFIH1 (interferon induced with helicase C domain 1)
- IFIT1 (interferon induced protein with tetratricopeptide repeats 1)
- IFITM1 (interferon induced transmembrane protein 1)
- IRF9 (interferon regulatory factor 9)
- ISG15 (ISG15 ubiquitin like modifier)
- MVP (major vault protein)
- OAS1 (2'-5'-oligoadenylate synthetase 1)
- PARP9 (poly(ADP-ribose) polymerase family member 9)
- PLSCR1 (phospholipid scramblase 1)
- PPM1B (protein phosphatase, Mg2+/Mn2+ dependent 1B)
- SLC25A6 (solute carrier family 25 member 6)
- STAT1 (signal transducer and activator of transcription 1)
- SYTL2 (synaptotagmin like 2)
- UBE2L6 (ubiquitin conjugating enzyme E2 L6)

Gene set: 16254373-Table3
Study: PMID:16254373
Link: http://genesigdb.org/genesigdb/signaturedetail.jsp?signatureId=16254373-Table3
